Cholestasis progressive familial intrahepatic 1
Homo sapiens, Enrichr library Rare Diseases GeneRIF ARCHS4 Predictions

Set type: genes associated with a disease
Resource: https://www.ncbi.nlm.nih.gov/gene/about-generif

Genes (200):
TM4SF20, SEC16B, EPS8L2, MYO1A, FGA, PCK2, SERPINA4, ITIH4, POF1B, CYP2J2, FABP1, KHK, MYO5B, FMO5, TMEM37, MUC13, APOA4, CTNND1, MEP1B, GUCA2A, F11, SI, SLC6A19, GUCA2B, SLC5A9,
RP11-407N17.3, FABP6, SERPINC1, NAT2, ADH1C, MALL, ADH6, SEMA4G, HNF4G, SLC28A1, CYP2C18, OLFM4, EPCAM, XPNPEP2, CDHR2, CREB3L3, DPEP1, UNC5CL, APOC4-APOC2, SLC7A9, SLCO1B1, NHERF4, AADAC, GSTA1, MYO1D,
SLC17A4, CDX1, CYP2C9, DGAT1, GPA33, FUT3, SERPINA1, AMBP, CES2, FAM3B, KNG1, CPO, CLCA1, ACOX1, AOC1, RNF128, C4A, C1orf115, PLS1, CDX2, MUC3A, ALDOB, ALB, TRIM15, KRT20,
MALRD1, PAH, SLC39A5, APOBEC1, TMIGD1, HSD11B2, ANGPTL3, CLDN7, F9, C6, PCK1, MTTP, HGD, MEP1A, ITIH3, UGT1A4, GJB1, CHP2, GLYCTK, USH1C, ACE2, AMN, ANPEP, UGT2B4, CAPN5,
HNF4A, ACE, SLC39A14, SLC2A2, CCDC68, CFI, DPP4, EPB41L4B, BTNL8, MTND4P20, MYH14, PRAP1, AKR7A3, ISX, SDCBP2, UGT2A3, APOH, CDHR5, MUC17, ITIH1, CFB, GBA3, APOC3, IL22RA1, MBL2,
PTPRH, TF, ACSL5, TMEM54, GNA11, PRR15L, MOGAT2, SOWAHB, SLC15A1, CCL15-CCL14, SLC23A1, CYP4F2, SLC5A1, NR1I2, SLC46A3, MGAT4B, C8B, ANXA4, C5, EPS8L3, RBP2, PBLD, ABCG8, C8A, CPB2,
MAT1A, F2, SLC5A12, DEFA5, TMEM176A, ENPEP, TSPAN8, DEFA6, RP11-400G3.5, A1CF, C2, B3GNT3, CDH17, PLA2G12B, FABP2, ORM2, OTC, SLC13A2, MAOA, ERBB3, GUCY2C, G6PC1, FGB, BTNL3, UGT2B7,
CGN, MISP, C17orf78, PLG, SLC51B, LGALS4, SOWAHA, VIL1, ENTPD5, NR1H4, FGL1, C11orf86, ITLN2, PHGR1, HKDC1, VNN1, FCGBP, ENTPD8, TMEM82, SELENOP, CLRN3, ZG16, HHLA2, CYP4F12, TMEM45B
